DGIdb Drug Targets 2024
Organism: Homo sapiens
Source: Enrichr
Each entry lists protein targets of a drug or compound.

## PROTRIPTYLINE
Genes: THPO, CYP2D6, DRD1, SLC6A2, NFKB1, SLC6A4

## PUMOSETRAG
Genes: HTR3D, HTR3E, HTR3B, HTR3C, HTR3A

## PYRIDOSTIGMINE
Genes: ACHE, CYP2C9, CYP2D6, CBX1, CYP3A4

## REMOXIPRIDE
Genes: CYP2C9, CYP2D6, CYP1A2, CYP3A4, DRD2, CYP2C19

## RENZAPRIDE
Genes: HTR2C, HTR3D, HTR2A, HTR3B, HTR2B, HTR3C, HTR3A, HTR4

## RGB 286638
Genes: CDK9, CDK7, CDK5, CDK4, CDK3, CDK2, CDK1

## RIMONABANT
Genes: ABCC4, ABCC2, ABCC3, GMNN, CNR1, ABCC1

## ROFECOXIB
Genes: IL10, ALDH1A1, BIRC5, HSPB1, PTGS2

## ROLIPRAM
Genes: PDE4D, PDE4C, PDE4B, ADRB2, PDE4A

## SALIRASIB
Genes: NRAS, BLM, GMNN, CYP1A2, KRAS, MPHOSPH8, POLI, POLH

## SARACATINIB
Genes: DDR2, BCR, IDH1, SRC, VHL, ABL1, ALK, EML4

## SELEGILINE
Genes: CYP2C9, MAOB, CYP2D6, MAOA, CYP3A4, CYP2C19

## SEMAGACESTAT
Genes: APH1B, APH1A, PSENEN, GYG1, PSEN1, PSEN2, NCSTN

## SGI 1776
Genes: YES1, FLT3, PIM2, PIM1, PIM3

## SULPIRIDE
Genes: CYP2C9, CYP2D6, CYP1A2, CYP3A4, DRD2, DRD3, CYP2C19, KCNH2

## TAK 733
Genes: NRAS, MAP2K2, MAP2K1, PIK3CA, BRAF

## TANESPIMYCIN
Genes: AR, HSP90AA1, HSP90AA2P, GMNN, HSP90AB1, HIF1A, MTOR

## TAZAROTENE
Genes: RXRB, RARG, RARB, BCL2, RARA, NFE2L2, PML

## TELMISARTAN
Genes: AGTR1, EHMT2, USP1, HSD17B10, NFE2L2, NPSR1

## TENIPOSIDE
Genes: TOP2B, FAS, NOP2, TOP2A, BCL2

## TERFENADINE
Genes: ABCB1, HRH1, CSF2, THPO, HTT, KCNA5, MTOR, KCNH2

## TESTOSTERONE PROPIONATE
Genes: AR, CALCA, LCAT, ESR1, NR3C1, TARDBP

## TIVOZANIB
Genes: YES1, NRAS, FLT1, FLT4, KDR, BRAF

## TOFACITINIB
Genes: STAT5B, YES1, FLT3, JAK3, TYK2, PTPN6, JAK1, JAK2

## TOREMIFENE
Genes: CD80, CYP1B1, CYP3A4, PGR, ESR1, ESR2

## TREMELIMUMAB
Genes: CD274, MLH1, MSH6, CTLA4, MSH2, PMS2

## TRICHLORMETHIAZIDE
Genes: SLC12A3, CA2, CA1, CA4, KCNMA1, SLC12A1

## TRIFLUPROMAZINE
Genes: CHRM1, CHRM2, CYP2D6, CYP1A2, DRD1, DRD2, HTR2B, TP53

## TRILOSTANE
Genes: AR, PTH, HSD3B1, HSD3B2, NFE2L2

## TRIMETHOPRIM
Genes: CYP2C9, CYP2D6, CBX1, CYP1A2, MPO, CYP3A4, CYP2C19

## URIDINE
Genes: SLC28A1, SERPINE1, TAT, SLC2A4, SLC28A2, SLC29A1

## UROKINASE
Genes: SERPINB2, SERPINE1, PLAU, PLAT, PLG

## VARENICLINE
Genes: CHRNB2, CHRNA4, CHRNA3, CHRNB4, CHRNA7

## X 82
Genes: PDGFRB, FLT1, PDGFRA, FLT4, KDR

## XL228
Genes: SRC, AURKA, FGFR1, ABL1, FGFR3, IGF1R, FGFR2

## XL647
Genes: FLT1, FLT4, ERBB2, KDR, EGFR, EPHB4

## XL820
Genes: PDGFRB, PDGFRA, KIT, FLT4, KDR

## YOHIMBINE
Genes: EHMT2, DRD1, ADRA2C, ADRA2B, ADRA2A

## ZILEUTON
Genes: CYP2C9, MMP2, CYP2D6, ALOX5, CYP3A4, CYP2C19

## ZOLPIDEM
Genes: AR, GABRA3, GABRA2, GABRA1, HSD17B10

